# mitotic nuclear membrane organization

Organism: Candida dubliniensis CD36
Source: Gene Ontology annotations
Aspect: biological process
Evidence codes: IEA electronic annotation

A mitotic cell cycle process which results in the assembly, arrangement, or disassembly of the nuclear inner or outer membrane during mitosis.

Genes annotated directly (1):
- CD36_72430 (Ran guanyl-nucleotide exchange factor): acts upstream of or within, IEA

Further genes annotated to more specific terms (1):
VPS4

Identifier: GO:0101024
Synonyms: nuclear membrane organization involved in mitotic nuclear division
Parent terms: is a nuclear membrane organization; is a mitotic cell cycle process; part of mitotic nuclear division
Child terms with annotated genes: mitotic nuclear membrane reassembly (1)
